Gene list: BICR31 UPPER AERODIGESTIVE TRACT
Species: Homo sapiens
Database: Enrichr library Cancer Cell Line Encyclopedia
Set type: genes highly expressed in a cancer cell line relative to other lines
Resource: https://portals.broadinstitute.org/ccle/home

Genes (145):
- ABCA12 (ATP binding cassette subfamily A member 12)
- ABLIM2 (actin binding LIM protein family member 2)
- ADIG (adipogenin)
- ALPG (alkaline phosphatase, germ cell)
- APOBEC3A (apolipoprotein B mRNA editing enzyme catalytic subunit 3A)
- ARL10 (ARF like GTPase 10)
- ARPC4 (actin related protein 2/3 complex subunit 4)
- BEST2 (bestrophin 2)
- BRDT (bromodomain testis associated)
- BRK1 (BRICK1 subunit of SCAR/WAVE actin nucleating complex)
- BRPF1 (bromodomain and PHD finger containing 1)
- C10orf67 (chromosome 10 open reading frame 67)
- C1QC (complement C1q C chain)
- C6orf118 (chromosome 6 open reading frame 118)
- CAPNS2 (calpain small subunit 2)
- CCDC38 (coiled-coil domain containing 38)
- CCL27 (C-C motif chemokine ligand 27)
- CCN6 (cellular communication network factor 6)
- CD14 (CD14 molecule)
- CERS3 (ceramide synthase 3)
- CHP2 (calcineurin like EF-hand protein 2)
- CLDN8 (claudin 8)
- COL28A1 (collagen type XXVIII alpha 1 chain)
- CXCL13 (C-X-C motif chemokine ligand 13)
- CXCL6 (C-X-C motif chemokine ligand 6)
- DPPA2 (developmental pluripotency associated 2)
- DSC3 (desmocollin 3)
- DSG3 (desmoglein 3)
- DSPP (dentin sialophosphoprotein)
- DTD2 (D-aminoacyl-tRNA deacylase 2)
- DUOX1 (dual oxidase 1)
- EMC3 (ER membrane protein complex subunit 3)
- ENPP7 (ectonucleotide pyrophosphatase/phosphodiesterase 7)
- FAM227B (family with sequence similarity 227 member B)
- FAM238C (family with sequence similarity 238 member C)
- FANCD2 (FA complementation group D2)
- FOXK1 (forkhead box K1)
- FSHB (follicle stimulating hormone subunit beta)
- FZD10 (frizzled class receptor 10)
- GARIN4 (golgi associated RAB2 interactor family member 4)
- GJB6 (gap junction protein beta 6)
- GRIK1-AS1 (GRIK1 antisense RNA 1)
- HAMP (hepcidin antimicrobial peptide)
- HES2 (hes family bHLH transcription factor 2)
- HSD17B3 (hydroxysteroid 17-beta dehydrogenase 3)
- IGFL1 (IGF like family member 1)
- IGSF22 (immunoglobulin superfamily member 22)
- IL20RB (interleukin 20 receptor subunit beta)
- IP6K3 (inositol hexakisphosphate kinase 3)
- IRAK2 (interleukin 1 receptor associated kinase 2)
- IVL (involucrin)
- JAGN1 (jagunal vesicle mediated transporter 1)
- KCTD1 (potassium channel tetramerization domain containing 1)
- KLK13 (kallikrein related peptidase 13)
- KLK8 (kallikrein related peptidase 8)
- KRT10 (keratin 10)
- KRT16 (keratin 16)
- KRT17 (keratin 17)
- KRT4 (keratin 4)
- KRT6A (keratin 6A)
- KRT6C (keratin 6C)
- KRTDAP (keratinocyte differentiation associated protein)
- LILRA4 (leukocyte immunoglobulin like receptor A4)
- LILRB5 (leukocyte immunoglobulin like receptor B5)
- LINC02907 (long independently transcribed non-coding RNA 2907)
- LOC100129716
- LOC100129794
- LOC100287896
- LOC100505659
- LOC100505983
- LOC100506368
- LOC100506418
- LOC100506553
- LOC100506622
- LOC100506790 (uncharacterized LOC100506790)
- LOC100507033
- LOC100507146
- LOC100507419
- LOC100652965
- LOC127841
- LOC400643
- LOC401052
- LOC440173
- LOC440944
- LY6D (lymphocyte antigen 6 family member D)
- LYLDT1 (lysosomal-lipid droplet tether 1)
- MGC16075
- MKRN7P (makorin ring finger protein 7, pseudogene)
- MMP13 (matrix metallopeptidase 13)
- MTMR14 (myotubularin related protein 14)
- NCCRP1 (NCCRP1, F-box associated domain containing)
- NIPAL4 (NIPA like domain containing 4)
- NUBPL (NUBP iron-sulfur cluster assembly factor, mitochondrial)
- OGG1 (8-oxoguanine DNA glycosylase)
- OLFM4 (olfactomedin 4)
- PAPLN (papilin, proteoglycan like sulfated glycoprotein)
- PATE1 (prostate and testis expressed 1)
- PF4 (platelet factor 4)
- PHACTR3 (phosphatase and actin regulator 3)
- PNLIPRP3 (pancreatic lipase related protein 3)
- PROM2 (prominin 2)
- PRRT3 (proline rich transmembrane protein 3)
- RAPGEFL1 (Rap guanine nucleotide exchange factor like 1)
- RHCG (Rh family C glycoprotein)
- RPUSD3 (RNA pseudouridine synthase D3)
- RYR1 (ryanodine receptor 1)
- SACK1C (scaffolding CK1 anchoring protein C)
- SBSN (suprabasin)
- SCNN1A (sodium channel epithelial 1 subunit alpha)
- SCT (secretin)
- SEC13 (SEC13 homolog, nuclear pore and COPII component)
- SERPINB3 (serpin family B member 3)
- SERPING1 (serpin family G member 1)
- SETD5 (SET domain containing 5)
- SFTPD (surfactant protein D)
- SLC15A2 (solute carrier family 15 member 2)
- SLC52A1 (solute carrier family 52 member 1)
- SNORD8 (small nucleolar RNA, C/D box 8)
- SORCS2 (sortilin related VPS10 domain containing receptor 2)
- SPAG8 (sperm associated antigen 8)
- SPMIP8 (sperm microtubule inner protein 8)
- SPRR1A (small proline rich protein 1A)
- SPRR1B (small proline rich protein 1B)
- SPRR2C (small proline rich protein 2C (pseudogene))
- SRGAP3 (SLIT-ROBO Rho GTPase activating protein 3)
- STX19 (syntaxin 19)
- SULT1B1 (sulfotransferase family 1B member 1)
- SULT1E1 (sulfotransferase family 1E member 1)
- TAC4 (tachykinin precursor 4)
- TADA3 (transcriptional adaptor 3)
- TATDN2 (TatD DNase domain containing 2)
- TCHH (trichohyalin)
- TDRD5 (tudor domain containing 5)
- TEX13A (testis expressed 13A)
- TFCP2L1 (transcription factor CP2 like 1)
- TGM1 (transglutaminase 1)
- TGM4 (transglutaminase 4)
- THUMPD3 (THUMP domain 3 tRNA guanosine methyltransferase)
- TSPEAR-AS1 (TSPEAR antisense RNA 1)
- USP31 (ubiquitin specific peptidase 31)
- VHL (von Hippel-Lindau tumor suppressor)
- WFDC5 (WAP four-disulfide core domain 5)
- WNT4 (Wnt family member 4)
- WWTR1-AS1 (WWTR1 antisense RNA 1)
- ZNF750 (zinc finger protein 750)
